# normal protein phosphorylation during cellular response to arsenite ion

Organism: Schizosaccharomyces pombe
Source: PomBase single-locus phenotype annotations

A cellular process phenotype observed in the vegetative growth phase of the life cycle in which the phosphorylation of one or more specific proteins is normal (i.e. indistinguishable from wild type) during a cellular response to arsenite ions.

Genes whose perturbation gives this phenotype (4):
- mcs4 (response regulator Mcs4): mcs4-D412N (amino_acid_mutation, Not assayed or wild type, Western blot assay) PMID:11179424; mcs4-D412N (amino_acid_mutation, Not assayed or wild type, Western blot assay) PMID:16087744
- pmk1 (MAP kinase Pmk1): pmk1delta (deletion, Western blot assay) PMID:31911490
- win1 (MAP kinase kinase kinase Win1): win1-1 (unknown, Not assayed or wild type, Western blot assay) PMID:16087744
- wis4 (MAP kinase kinase kinase Wis4): wis4delta (deletion, Western blot assay) PMID:16087744

Identifier: FYPO:0005477
Synonyms: normal protein phosphorylation during cellular response to arsenite; normal protein phosphorylation during cellular response to arsenite ion during vegetative growth
Parent terms: is a normal protein phosphorylation during vegetative growth
